# Hypoplastic sweat glands

Organism: Homo sapiens
Source: Human Phenotype Ontology gene annotations

Underdevelopment of the sweat glands.

Genes with this phenotype in their diseases (1):
- KDF1 (keratinocyte differentiation factor 1): ectodermal dysplasia 12, hypohidrotic/hair/tooth/nail type (OMIM:617337, 1/1)

Identifier: HP:0007387
Synonyms: Underdeveloped sweat glands
Parent terms: is a Aplasia/Hypoplasia of the sweat glands
